Organism: Homo sapiens
Source: DSigDB
Evidence: kinase inhibitor profiling, RBC panel

Targets (1):
- MAPK14 (mitogen-activated protein kinase 14): 7.64% of control activity at 0.5uM

Compound: p38 MAP Kinase Inhibitor III
